Gene set: NCI-H2228
Species: Homo sapiens
Database: Harmonizome dataset Sanger Dependency Map Cancer Cell Line Proteomics
Description: cell line derived from Non-Small Cell Lung Carcinoma Tumour (Cell Model Passports, SIDM00729)
Link: https://cellmodelpassports.sanger.ac.uk/passports/SIDM00729
Set type: cell line
Association: gene-cell line associations by differential expression of genes across cell lines
Measurement: protein expression by mass spectrometry

Higher abundance (99):
- A2M (alpha-2-macroglobulin)
- ABCC1 (ATP binding cassette subfamily C member 1 (ABCC1 blood group))
- ACSF3 (acyl-CoA synthetase family member 3)
- ADAMTS12 (ADAM metallopeptidase with thrombospondin type 1 motif 12)
- ALDH6A1 (aldehyde dehydrogenase 6 family member A1)
- ALG2 (ALG2 alpha-1,3/1,6-mannosyltransferase)
- AP2S1 (adaptor related protein complex 2 subunit sigma 1)
- ASPH (aspartate beta-hydroxylase)
- BCS1L (BCS1 ubiquinol-cytochrome c reductase complex chaperone)
- CAMLG (calcium modulating ligand)
- CCDC90B (coiled-coil domain containing 90B)
- CHCHD3 (coiled-coil-helix-coiled-coil-helix domain containing 3)
- CHMP5 (charged multivesicular body protein 5)
- CISD3 (CDGSH iron sulfur domain 3)
- CLGN (calmegin)
- CPD (carboxypeptidase D)
- CRYBG3 (crystallin beta-gamma domain containing 3)
- CTSL (cathepsin L)
- DCP1B (decapping mRNA 1B)
- DDX28 (DEAD-box helicase 28)
- DECR2 (2,4-dienoyl-CoA reductase 2)
- DHRSX (dehydrogenase/reductase X-linked)
- DLST (dihydrolipoamide S-succinyltransferase)
- DMD (dystrophin)
- DNAJA3 (DnaJ heat shock protein family (Hsp40) member A3)
- DNLZ (DNL-type zinc finger)
- DPCD (deleted in primary ciliary dyskinesia homolog (mouse))
- DPY19L1 (dpy-19 like C-mannosyltransferase 1)
- EARS2 (glutamyl-tRNA synthetase 2, mitochondrial)
- ECI1 (enoyl-CoA delta isomerase 1)
- EHHADH (enoyl-CoA hydratase and 3-hydroxyacyl CoA dehydrogenase)
- EPHX1 (epoxide hydrolase 1)
- FAF2 (Fas associated factor family member 2)
- FUT8 (fucosyltransferase 8)
- G6PD (glucose-6-phosphate dehydrogenase)
- GDE1 (glycerophosphodiester phosphodiesterase 1)
- GFM2 (GTP dependent ribosome recycling factor mitochondrial GFM2)
- GLG1 (golgi glycoprotein 1)
- GLS (glutaminase)
- GLS2 (glutaminase 2)
- GNPAT (glyceronephosphate O-acyltransferase)
- GOLGA5 (golgin A5)
- GOLT1B (golgi transport 1B)
- HINT2 (histidine triad nucleotide binding protein 2)
- HLA-E (major histocompatibility complex, class I, E)
- HSPA9 (heat shock protein family A (Hsp70) member 9)
- ISCA2 (iron-sulfur cluster assembly 2)
- ITPR3 (inositol 1,4,5-trisphosphate receptor type 3)
- LONP1 (lon peptidase 1, mitochondrial)
- LYPLAL1 (lysophospholipase like 1)
- MAP4K5 (mitogen-activated protein kinase kinase kinase kinase 5)
- ME3 (malic enzyme 3)
- MRPL21 (mitochondrial ribosomal protein L21)
- MRPL23 (mitochondrial ribosomal protein L23)
- MRPL38 (mitochondrial ribosomal protein L38)
- MRPL41 (mitochondrial ribosomal protein L41)
- MRPL47 (mitochondrial ribosomal protein L47)
- MRPL55 (mitochondrial ribosomal protein L55)
- MRPL9 (mitochondrial ribosomal protein L9)
- MRPS30 (mitochondrial ribosomal protein S30)
- MTO1 (mitochondrial tRNA translation optimization 1)
- MYO19 (myosin XIX)
- NAMPT (nicotinamide phosphoribosyltransferase)
- NDUFA12 (NADH:ubiquinone oxidoreductase subunit A12)
- NDUFS5 (NADH:ubiquinone oxidoreductase subunit S5)
- NDUFV1 (NADH:ubiquinone oxidoreductase core subunit V1)
- NEO1 (neogenin 1)
- NLN (neurolysin)
- NLRX1 (NLR family member X1)
- NSL1 (NSL1 component of MIS12 kinetochore complex)
- OCIAD2 (OCIA domain containing 2)
- OGDH (oxoglutarate dehydrogenase)
- PCBD2 (pterin-4 alpha-carbinolamine dehydratase 2)
- PDF (peptide deformylase, mitochondrial)
- PDPR (pyruvate dehydrogenase phosphatase regulatory subunit)
- PNPLA4 (patatin like domain 4, phospholipase and triacylglycerol lipase)
- PPM1F (protein phosphatase, Mg2+/Mn2+ dependent 1F)
- PSEN1 (presenilin 1)
- PTGR1 (prostaglandin reductase 1)
- SARS2 (seryl-tRNA synthetase 2, mitochondrial)
- SDHB (succinate dehydrogenase complex iron sulfur subunit B)
- SIPA1 (signal-induced proliferation-associated 1)
- SLC25A46 (solute carrier family 25 member 46)
- SLC30A1 (solute carrier family 30 member 1)
- SLC67A1 (solute carrier family 67 member 1)
- SNAP25 (synaptosome associated protein 25)
- SRD5A3 (steroid 5 alpha-reductase 3)
- TAMM41 (TAM41 mitochondrial translocator assembly and maintenance homolog)
- TBC1D13 (TBC1 domain family member 13)
- TIMM10B (translocase of inner mitochondrial membrane 10B)
- TIMM9 (translocase of inner mitochondrial membrane 9)
- TMEM106B (transmembrane protein 106B)
- TOR1A (torsin family 1 member A)
- TRIM23 (tripartite motif containing 23)
- TRIP11 (thyroid hormone receptor interactor 11)
- UBXN4 (UBX domain protein 4)
- YEATS4 (YEATS domain containing 4)
- ZBTB7A (zinc finger and BTB domain containing 7A)
- ZNF280C (zinc finger protein 280C)

Lower abundance (98):
- CNPY4 (canopy FGF signaling regulator 4)
- KIF2C (kinesin family member 2C)
- STAM (signal transducing adaptor molecule)
- MREG (melanoregulin)
- SAAL1 (serum amyloid A like 1)
- SUMF1 (sulfatase modifying factor 1)
- NIBAN2 (niban apoptosis regulator 2)
- MTPN (myotrophin)
- UQCC3 (ubiquinol-cytochrome c reductase complex assembly factor 3)
- EXOSC1 (exosome component 1)
- NAF1 (nuclear assembly factor 1 ribonucleoprotein)
- TMEM59 (transmembrane protein 59)
- GTPBP1 (GTP binding protein 1)
- USP28 (ubiquitin specific peptidase 28)
- TRMT2A (tRNA methyltransferase 2A)
- TSLIG3B (tRNA splicing ligase complex subunit 3B)
- ADISSP (adipose secreted signaling protein)
- UBA5 (ubiquitin like modifier activating enzyme 5)
- CNOT3 (CCR4-NOT transcription complex subunit 3)
- ZNF148 (zinc finger protein 148)
- KLF5 (KLF transcription factor 5)
- ARFGAP1 (ARF GTPase activating protein 1)
- MARK2 (microtubule affinity regulating kinase 2)
- ADI1 (acireductone dioxygenase 1)
- SLC4A1AP (solute carrier family 4 member 1 adaptor protein)
- CD274 (CD274 molecule)
- COG8 (component of oligomeric golgi complex 8)
- RFXAP (regulatory factor X associated protein)
- RANBP10 (RAN binding protein 10)
- PREPL (prolyl endopeptidase like)
- ARIH1 (ariadne RBR E3 ubiquitin protein ligase 1)
- MED10 (mediator complex subunit 10)
- USP15 (ubiquitin specific peptidase 15)
- BCL10 (BCL10 immune signaling adaptor)
- GPATCH3 (G-patch domain containing 3)
- PRPS1 (phosphoribosyl pyrophosphate synthetase 1)
- ARSB (arylsulfatase B)
- ZBTB7B (zinc finger and BTB domain containing 7B)
- SSU72 (SSU72 homolog, RNA polymerase II CTD phosphatase)
- RBMX2 (RNA binding motif protein X-linked 2)
- DFFA (DNA fragmentation factor subunit alpha)
- ERP44 (endoplasmic reticulum protein 44)
- NKPD1 (NTPase KAP family P-loop domain containing 1)
- AKAP12 (A-kinase anchoring protein 12)
- OGFOD1 (2-oxoglutarate and iron dependent oxygenase domain containing 1)
- RPL23 (ribosomal protein L23)
- C11orf16 (chromosome 11 open reading frame 16)
- EPS15 (epidermal growth factor receptor pathway substrate 15)
- MRGBP (MRG domain binding protein)
- CIAO1 (cytosolic iron-sulfur assembly component 1)
- UBFD1 (ubiquitin family domain containing 1)
- PDCL (phosducin like)
- CHD1 (chromodomain helicase DNA binding protein 1)
- BMS1 (BMS1 ribosome biogenesis factor)
- GTF3C4 (general transcription factor IIIC subunit 4)
- DOCK2 (dedicator of cytokinesis 2)
- INTS9 (integrator complex subunit 9)
- PFDN4 (prefoldin subunit 4)
- CCDC59 (coiled-coil domain containing 59)
- RANGAP1 (Ran GTPase activating protein 1)
- RGS19 (regulator of G protein signaling 19)
- PRIM1 (DNA primase subunit 1)
- TRIM32 (tripartite motif containing 32)
- PAFAH1B1 (platelet activating factor acetylhydrolase 1b regulatory subunit 1)
- CLCN3 (Cl-/H+ antiporter 3)
- RTCB (RNA 2',3'-cyclic phosphate and 5'-OH ligase)
- LMTK2 (lemur tail kinase 2)
- RANBP6 (RAN binding protein 6)
- RRP36 (ribosomal RNA processing 36)
- RBM28 (RNA binding motif protein 28)
- CSNK1D (casein kinase 1 delta)
- SPECC1 (sperm antigen with calponin homology and coiled-coil domains 1)
- NCAPH2 (non-SMC condensin II complex subunit H2)
- C19orf53 (chromosome 19 open reading frame 53)
- WDR4 (WDR4 tRNA N7-guanosine methyltransferase non-catalytic subunit)
- PDAP1 (PDGFA associated protein 1)
- C1orf35 (chromosome 1 open reading frame 35)
- MBIP (MAP3K12 binding inhibitory protein 1)
- NRBP1 (nuclear receptor binding protein 1)
- GRIPAP1 (GRIP1 associated protein 1)
- MAP3K3 (mitogen-activated protein kinase kinase kinase 3)
- PRPF31 (pre-mRNA processing factor 31)
- UBAP2 (ubiquitin associated protein 2)
- MPHOSPH8 (M-phase phosphoprotein 8)
- CNTRL (centriolin)
- ACBD6 (acyl-CoA binding domain containing 6)
- KCTD1 (potassium channel tetramerization domain containing 1)
- SAP130 (Sin3A associated protein 130)
- GTF2E2 (general transcription factor IIE subunit 2)
- MAFK (MAF bZIP transcription factor K)
- CRKL (CRK like proto-oncogene, adaptor protein)
- C11orf98 (chromosome 11 open reading frame 98)
- ARHGEF11 (Rho guanine nucleotide exchange factor 11)
- FABP5P11 (fatty acid binding protein 5 pseudogene 11)
- USP36 (ubiquitin specific peptidase 36)
- GATAD1 (GATA zinc finger domain containing 1)
- TMEM9 (transmembrane protein 9)
- RNMT (RNA guanine-7 methyltransferase)
